pyruvate biosynthetic process
Rattus norvegicus, Gene Ontology annotations

The chemical reactions and pathways resulting in the formation of pyruvate, 2-oxopropanoate.

Identifier: GO:0042866
Synonyms: pyruvate anabolism; pyruvate biosynthesis; pyruvate formation; pyruvate synthesis
Parent terms: is a pyruvate metabolic process; is a monocarboxylic acid biosynthetic process
Aspect: biological process
Evidence codes: IDA direct assay; IEA electronic annotation; IMP mutant phenotype; ISO sequence orthology

Genes annotated directly (11):
- Sds (serine dehydratase): involved in, ISO
- Agxt (alanine--glyoxylate aminotransferase): involved in, IDA PMID:12383475
- Me3 (malic enzyme 3): involved in, IEA; ISO
- Pkm (pyruvate kinase M1/2): involved in, IDA PMID:10734049; IDA PMID:4273555; IEA
- Pfkfb1 (6-phosphofructo-2-kinase/fructose-2,6-biphosphatase 1): involved in, IMP PMID:16980436
- Pkml1 (pyruvate kinase M1/2 like 1): involved in, IEA
- ENSRNOG00000063421: involved in, IEA
- Pklr (pyruvate kinase L/R): involved in, IDA PMID:4273555; IDA PMID:5492954; IEA
- Hoga1 (4-hydroxy-2-oxoglutarate aldolase 1): involved in, IEA; ISO
- Srr (serine racemase): involved in, IEA; ISO
- Pck2 (phosphoenolpyruvate carboxykinase 2 (mitochondrial)): involved in, IMP PMID:19635791
